# mmu-miR-1965

Organism: Mus musculus
Source: Enrichr library miRTarBase 2017
Set type: experimentally supported targets of a microRNA
Resource: http://mirtarbase.mbc.nctu.edu.tw/

Genes (31):
Trim27, Wipf2, Sfxn2, Bach2, Tfcp2, Tox4, Zbtb44, Ptk6, Slc28a3, Trim36, Il17ra, Thap2, Ranbp3l, Nosip, Zfp830, Tapbp, Plin3, Inpp5e, Rab11b, Dnase2a, Pfas, Ddhd2, Rpl7l1, Cdnf, C8ORF44-SGK3,
B4galnt2, Ercc6, Gnl3l, Mdc1, Afap1, Mga
